# Diffuse spongiform leukoencephalopathy

Organism: Homo sapiens
Source: Human Phenotype Ontology gene annotations

Genes with this phenotype in their diseases (4):
- HEPACAM (hepatic and glial cell adhesion molecule): megalencephalic leukoencephalopathy with subcortical cysts 1 (OMIM:604004)
- IARS2 (isoleucyl-tRNA synthetase 2, mitochondrial): Leigh syndrome (ORPHA:506, frequent)
- PRNP (prion protein (Kanno blood group)): Inherited Creutzfeldt-Jakob disease (ORPHA:282166, frequent)
- MLC1 (modulator of VRAC current 1): megalencephalic leukoencephalopathy with subcortical cysts 1 (OMIM:604004)

Identifier: HP:0006943
Parent terms: is a Leukoencephalopathy
